# PTPN11

Organism: Homo sapiens
Source: Harmonizome dataset Pathway Commons Protein-Protein Interactions
Set type: interacting protein
Association: protein-protein associations from low-throughput or high-throughput protein-protein interaction data
Measurement: association by data aggregation

protein tyrosine phosphatase, non-receptor type 11. The protein encoded by this gene is a member of the protein tyrosine phosphatase (PTP) family. PTPs are known to be signaling molecules that regulate a variety of cellular processes including cell growth, differentiation, mitotic cycle, and oncogenic transformation. This PTP contains two tandem Src homology-2 domains, which function as phospho-tyrosine binding domains and mediate the interaction of this PTP with its substrates. This PTP is widely expressed in most tissues and plays a regulatory role in various cell signaling events that are important for a diversity of cell functions, such as mitogenic activation, metabolic control, transcription regulation, and cell migration. Mutations in this gene are a cause of Noonan syndrome as well as acute myeloid leukemia. Two transcript variants encoding different isoforms have been found for this gene. [provided by RefSeq, May 2012] (NCBI Entrez Gene Database, 5781)

Genes (1231):
RPS6, MRPL16, SSBP1, HMGB2, KIDINS220, PSMA2, GRB7, SEMG1, KRAS, DHX30, WIPF3, MAPRE1, HADHA, YES1, SAFB2, SF1, VAV1, GTPBP4, HLA-DRB1, PPP1CB, RPS14, PRDX1, UBE3B, DIAPH1, ATP5F1C,
MCM6, THBS1, XPO1, PRMT5, EIF3D, GNAI2, PPID, WDR36, SRI, PSMB5, DHX15, RPL15, MAP2K1, NCKAP1, ADAP1, CEP290, HNRNPH2, ILF2, MTREX, NDUFS3, GMPS, ASNS, RAB5C, RPL19, ACSM3,
CIRBP, RPS27, RUVBL1, LILRB4, CCT4, ASAP2, PNP, GAREM1, MYL4, TUBB3, HSPA1L, HBZ, MYH14, RPL22, PTPRA, TRAPPC3, EXOC4, APC, EPS15L1, PSMD9, SHMT2, EIF4G2, RPL10, GANAB, CTR9,
TRAF3, FUS, FGF9, HSP90AB1, PDCD6IP, PTPN12, PGK1, RAB10, TEK, IGLC3, TARS1, ERBB2, KLB, MYO1C, NEDD8, DDX21, SEPTIN7, YARS1, HNRNPA3, S100A6, CLPX, IQGAP1, EFHD2, IRS4, EEF2,
PCP4L1, H2BC13, TOP2A, RPS16, GH2, MAP4K5, TFAM, ARAP1, ALK, CAV1, HLA-DRA, DDR1, TREML1, MTHFD1, DRC4, FARSB, CHUK, CYTH2, CEACAM1, TPI1, SNRPD2, SH3PXD2A, TICAM1, RPL18, SLC25A5,
RPL18A, RPS26, TCP1, NACA, RNH1, FUBP3, PYCR1, SPINDOC, PSMD2, TWF2, IGF2BP1, VAV3, CBX3, STIP1, PDLIM7, ACTN4, WDR77, IL6R, MYO6, HTRA1, S100A7, SMARCA5, CTNNA1, MACF1, FGF1,
SGK1, VCAM1, TSG101, KRT33A, PIK3R1, IGF1, BLVRB, H4C6, HSP90AA1, TARDBP, SIGLEC12, ANKAR, CAB39, NEDD9, WASF3, PPM1B, LARS1, ZMYM2, SND1, HK2, ALYREF, FGF22, MAP3K4, IGF2BP2, ENO3,
HNRNPAB, SRC, RCC2, LDHA, KIF2C, PIK3CB, HNRNPF, PLCG1, CORO1B, LEPR, MAP4, MIF, IGKC, PSMB7, MAP1B, JAK2, FYCO1, HIRIP3, EPN1, XPO5, NRAS, ACTB, CTSD, SDHB, MYO3B,
KIT, QKI, ERRFI1, FLT4, EIF3C, SQOR, CORO1C, AP2A1, PPP1R9B, SNRNP70, RPS9, CCT8, RPL28, SPRY2, SPATA24, EIF4H, PI4KA, TANK, SSRP1, HACD3, NEB, SRP14, IGLC6, MYCBP, FCGR1A,
CAPNS1, KRT10, ABRAXAS2, ANXA2, RPS24, TXK, STAT5A, WASF1, COP1, LRRK1, RAP2B, TFRC, AP2B1, TUBA1B, IRS2, CCT7, VAPA, ITPR3, RPS7, SPTAN1, IL6, RACGAP1, KITLG, HLA-DRB3, PFKL,
ITGA4, TCERG1, PDCD1, EPS15, GAB3, PPP2R1A, IL6ST, VCP, LIMA1, ITSN2, ATAD3A, RHOC, SYNPO, NTPCR, ATP1A1, SEMG2, ODR4, KRT7, DRG1, TEC, IFNA14, CCT3, GLRX3, IFNA1, HMGB1,
FLNA, CSNK1A1L, DDAH1, PSMA1, LCK, SEPTIN11, LMNA, RFC4, SMPD1, SH3PXD2B, TUBA4B, IGHG2, RPL13, PPIL1, NUP210, PXN, STAT1, TLR4, LUZP1, SNRPD3, SLAIN2, SYK, IGHE, PIK3C2B, SH3BGRL2,
EIF4E, KHDRBS1, SLIRP, UACA, GRWD1, IARS1, PECAM1, CD84, PDGFB, CBR1, FGF6, RAPGEF1, SPECC1L, RPL7, SEC24C, DSP, ECH1, RPS20, FGFR2, PRDX3, PSMD3, STAT3, IGF2R, RPN1, ABI1,
PDHA1, ADAMTSL4, COPA, HBG1, ARPC5, RET, RPL10A, RHOB, HNRNPH1, TUBB6, VCL, CD3E, BABAM2, CTSH, PSME3, NAT10, ILF3, TUBA1A, FASN, RPS21, UBASH3B, LUC7L2, CLTC, PTGES3, FGF18,
PSTPIP2, RAB35, GSTP1, PRKCH, IST1, STMN1, GEMIN2, RPL27A, BCR, H2AC19, IMPDH2, FGF4, IRF3, PSMA7, TIA1, ACO2, TUFM, JAK1, HRNR, DUT, ALDH18A1, IFNA10, PCP4, HNRNPD, IGHG4,
HNRNPC, ABI2, ARHGAP35, SNX3, CHMP4B, PTBP1, SUMO1, FYB1, UGDH, RPS3, RCN2, MRPL43, TTC9C, WDR44, MAG, PDGFRB, RPA1, HSPD1, MATR3, SVOPL, ABCE1, BCLAF1, LTN1, FRS2, PPIH,
IL4R, HLA-DRB5, LAIR1, RPS5, GALK1, CTTN, DLD, APRT, MYL12A, SOCS3, FLG2, LCP2, SIGLEC11, NAPA, SDHA, FGF5, HLA-DQB2, UBE2M, SLC4A1, IFNG, PUM1, PABPC1, NUDT21, SKAP2, BTLA,
PHB2, SCIN, RBM3, IQGAP3, MCM2, H3-4, HNRNPA1, NONO, FCGR2B, HIP1, CTLA4, EIF5A, FCGR2A, MPZL1, PIK3R2, SLC2A1, IFNA7, EIF6, IFNAR2, DDX3X, TLN1, TRA, VPS35, ASPH, HBA2,
RPL23, ITGA5, UBC, UBE2V1, TRBC1, CSF2RB, LEP, SRSF1, ELMO2, CSK, ATP5F1B, NUP155, PIK3CA, BRK1, ANGPT2, NUP93, NDUFS1, PIK3AP1, DOCK4, SNU13, SKP1, GNB1L, AKT3, GNAI1, CTNND1,
SIGLEC7, HLA-DPA1, NTRK1, TYK2, BCAR1, IGHG3, GNAO1, CDIPT, PPP1R12A, ARPC3, CUX1, GAREM2, AXL, FRS3, CYCS, ARL2, CDC73, MSR1, HUNK, RPS18, UBAP2L, RPL12, CHRAC1, IFNGR1, PYCR2,
H2BC11, RARS1, GUK1, GOLGA7, DNM2, ERLIN1, UBE2K, IMMT, BYSL, CSE1L, SPECC1, QARS, TMOD3, KRT9, FLNC, NQO1, ROS1, PABPC4, DARS1, ACTC1, ARHGAP20, PEBP1, ACTR3, PIN1, HSPA9,
RPS3A, KIR2DL5A, MEMO1, ANKRD17, VARS1, FLII, NAA15, CKM, YWHAG, RPS2, VAMP2, ERBB4, EMD, EIF3L, PSMA5, RPL14, TFG, CKB, DDX6, IGLC2, RPL8, TMPO, H2BC9, ATP5PO, IFNA6,
AGER, DNAJA2, PSMC5, MYH10, RPL26, MYL12B, CD28, EPPK1, DBN1, ANXA1, EEF1E1, GPC4, GEMIN4, SRSF9, NCKIPSD, GSTM3, HNRNPA0, FYN, PDPK1, IFNAR1, MAP2K2, MRPS23, BTK, PSMB6, PSMB2,
HLA-DQA2, ALB, MSN, CAPZB, CD14, FLNB, HIP1R, ETF1, LPCAT2, PHGDH, SOS2, ITGA11, SLC25A6, RPL13A, AP2M1, RPS25, GAB1, RPIA, MYO1A, IGF1R, ARCN1, BLK, FSCN1, PPIF, IFNA8,
PHF5A, KRT8, HBE1, RAC1, RPL6, ESYT1, DIMT1, CD3G, SOS1, JUP, SMU1, MBNL1, MVP, YWHAQ, TRIM28, FAU, CD247, SRM, PSMB3, NAA38, RAVER1, TRAP1, WDR6, FCER1A, GRB2,
PDGFRA, HNF4A, HSPE1, SGMS1, HSD17B10, PPP1CC, PSMB1, MCM7, PLS3, TBC1D15, SNRPF, CAPZA1, CAPN1, EPS8, KPNB1, LY96, GNAI3, IFNA5, GAPDH, PRKCB, DYNC1H1, TAB1, RAN, NDUFA2, H1-5,
NAP1L1, TALDO1, HSPA6, MAPK3, MET, CAMK2D, DAZAP1, LAT, RPS28, HCK, TUBB, IQCB1, HLA-DQA1, EIF3K, GNG2, SARS1, U2AF2, FH, SRSF6, PTK2B, HNRNPK, DNAJA1, TLR3, IFNB1, GRB10,
STAT6, RPL35, HGF, THOC2, NSUN2, RAC2, DHX16, DNM3, PTPN23, RPS8, MAP3K5, RAP1A, HNRNPR, PHB1, ARHGAP12, MAPK1, PRDX6, IGHG1, ARF5, SIT1, PRLR, ACTR2, HGS, DDX1, ARF1,
UBE2NL, MYBBP1A, FCGR3A, YWHAH, PSMC6, RPL38, SCAP, EGF, ARHGEF4, FKBP4, UCK2, RPL21, CFL2, KLRC1, ATP5ME, LAT2, CSF3R, EIF4A1, CCAR1, CLIC1, CRK, RSL1D1, FERMT3, ABLIM3, SVIL,
UTP18, MDN1, RPL7A, PKM, YWHAB, TPM1, LOX, RCC1, PLEC, TIE1, INSR, EEF1G, PPP1CA, IFNGR2, CNOT1, FGFR4, KRT19, AFDN, ITGB1, HNRNPDL, PSMD11, PIK3CG, APOE, GNAZ, ENO1,
TUBA4A, IKBKE, FGF2, SGCG, AR, TRB, ESD, MS4A2, SRSF10, SLAMF1, VAMP8, CCKBR, QDPR, PTK2, NISCH, KRT6A, STAT2, HNRNPM, MCM4, DDX5, KRT1, ZYX, GSTK1, SYN2, KIR2DL1,
DDX39B, UBE2N, MCM3, SAR1B, IFNA21, WASL, GDI1, LMO7, BPNT1, SNRPA1, TUBB4B, SNRPD1, PLCG2, RBMX, CFL1, TFAP2A, PSMD13, EEF1D, DYNLL1, SEC16A, CYTH3, RAI14, SLC25A4, FGF19, HSPA1B,
SLC25A3, PRKDC, GP1BB, SGPL1, TAGLN2, OXCT1, PTPN6, RPL23A, BUB3, KIR2DL3, ATXN2L, SCRIB, HSPA5, EDC4, LDHB, PCBP2, RPS4X, PFKP, CYTH1, VDAC1, TNFRSF1A, DTD1, UCHL1, NRG1, LMO4,
IGKV4-1, YTHDF2, CD274, KDR, PICALM, YWHAE, TXN, PPP3R1, ARF6, HSPG2, FGF8, EIF3B, FGF20, MYO1B, SNAP29, LDHAL6A, BOLA2, PCM1, PSMA3, RBM4, CD33, DLST, SRP9, TAF1, FBXO2,
SPTBN1, PAF1, CSNK1A1, PEA15, GRAP2, COASY, EIF3A, SLC5A3, CAD, UBB, CSRP1, CLTA, IFNA16, CPSF6, XRCC6, NTF4, EIF3E, PRKCZ, DHX9, NTRK2, CDH2, RAP1B, ERBB3, XRCC5, PSMD12,
GART, LYPLA2, NEXN, TNPO1, IPO5, FUBP1, EBNA1BP2, ITK, CXCR4, CYFIP2, GIT1, STRAP, MPIG6B, IFNA4, RPLP0, PSMA6, GMFB, CAPRIN1, EIF4G1, DST, RPL35A, FGR, BDNF, EPHA2, EFTUD2,
ATP6V1G2, ARHGAP1, FAR1, VASP, FGFR1, CALM1, PFN1, VIM, ANP32B, SOCS1, G3BP1, EGFR, GSTM1, SNRNP200, GNB1, CRISPLD2, CHCHD3, PAG1, TBK1, ASAP1, RADIL, SART3, ACTG1, HSPB1, WIPF1,
LRRFIP1, SMN2, HSPA8, TRIM24, FLT3, PDCD10, RPSA, RPL17, KRT16, EPRS1, VEGFA, AKT1, RBBP6, CPSF7, MRTO4, CACYBP, MTPN, PPP2CA, LMNB1, PTPN18, NUCLEOLIN, FGF3, WASF2, CNTRL, PRRC2C,
VDAC2, FGF7, BAIAP2, LRRFIP2, FCRL3, FGD6, CPLX1, CAT, AGFG1, MACROD1, CD59, ALDOA, CCT6A, CEP43, GTF2B, CD3D, SLAMF6, YWHAZ, LEO1, GRIN2B, FGF23, PAFAH1B1, PPA1, FGF16, IPO7,
DDX17, HMGA1, CALCOCO2, RAB14, RPS13, MDH2, PGAM5, MAP4K3, DAPK3, PRKG1, AIMP2, DDOST, UBR4, PMVK, CDK1, DSG1, GHR, AKR7A2, EIF4A3, PAICS, H1-4, HOXA10, EEF1B2, PCBP1, IFNA2,
MCM5, STOM, DNMT1, WDR1, RPL5, TTYH2, KL, NTRK3, IGLC1, YBX1, HLA-DPB1, TUBB2A, MARS1, PGAM1, CBLB, HRAS, TUBA1C, SEC61B, SELE, LYPLA1, CALB1, RBM14, RALY, SYNCRIP, TPM2,
RAB3C, ARPC4, CD86, ANXA6, KPNA2, KRT18, HLA-DRB4, RBBP7, ARPC2, MACROH2A1, IFNA17, EIF3I, DAB1, STON2, HLA-DQB1, DDX42, DPYSL2, CCT2, STAMBP, TOMM34, CD80, INPP5D, SDCBP, HNRNPH3, GAB2,
RTF1, ITGB3, PPP5C, PPIA, IGKV1-5, RANBP1, ARAP3, RPL3, MPL, LRPPRC, XPOT, AK2, RPS23, NUDT3, TRIM21, CNTNAP2, BDKRB2, PGD, PPT1, FLOT1, PPP6R3, TPR, ACTN1, PRDX2, TICAM2,
GSN, CKMT1A, CD2AP, KIRREL1, KRT36, RPL4, DOCK5, HEATR1, SERPINH1, NGF, LIFR, PCMT1, CTNNB1, DNAJC7, PPP2CB, MAPK14, LRRC59, CCT5, FGFR1OP2, CNBP, SMCHD1, CBL, TRAC, HNRNPL, GH1,
TRBV12-3, RPS15A, PAWR, PIK3R3, PTPRJ, MRPL19, HADHB, TUBB8, MYC, ARPC1A, TYMS, SF3B3, RUVBL2, AARS1, PRL, RPL11, SH2D5, MYH9, NUP205, TAOK2, STXBP1, NUP188, AKT2, MSI2, FGF17,
DECR1, RPL31, CHD4, DNM1, UPF1, EIF2S1, CDH5, VAV2, SHC1, FBL, SLC25A13, RAB1A, LARP1, SEC31A, RPS10, NUDC, PFDN2, SNX18, CALU, S100A8, IRS1, FGFR3, RPS11, TIAL1, HBG2,
ANKHD1, SIRPA, CCM2L, PILRB, NPM1, FCER1G, H3C2, RPL27, RPS19, AP2S1, PILRA, SYNJ1, WIPF2, HNRNPU, ACAT1, NUP214, CSNK2B, THRAP3, GDI2, INPPL1, FER, RHOA, TOP1, PPP3CA, DCD,
VTA1, HP1BP3, CD4, EXOC1, FGF10, ELAVL1, PDCD6, FLT1, PES1, TTLL12, ATP5F1A, SFPQ, ABLIM1, LONP1, RRBP1, MDH1, EEF1A1, IRF7, PRKCA, LSM3, ERC2, ACP1, LY9, EPOR, SKIC8,
GSK3B, RPL30, LYN, DOK1, PRPF3, CSH1, DDX18, UGCG, KRT17, MYO18A, CHMP2A, MPRIP, RACK1, HNRNPA2B1, UBL5, NEFM, KHSRP, MYL6, CRKL, PSMA4, LGALS1, ACTG2, PAFAH1B3, NTF3, STAT5B,
PARP1, RPLP2, KRT2, RPL24, MTOR, RPL36

Link: http://www.ncbi.nlm.nih.gov/gene/5781
